# acrocephalosyndactylia

Organism: Mus musculus
Source: Rat Genome Database disease ontology annotations
Evidence codes: IAGP association of genotype and phenotype; IMP mutant phenotype; ISO sequence orthology

A synostosis that results in craniosynostosis and syndactyly.

Genes annotated directly (3):
- Fgfr1 (fibroblast growth factor receptor 1): ISO PMID:25251565; ISO PMID:7874169
- Twist1 (twist basic helix-loop-helix transcription factor 1): ISO from ClinVar PMID:10094188; ISO from CTD PMID:15923834; ISO PMID:8988166
- Fgfr2 (fibroblast growth factor receptor 2): IAGP from MouseDO; ISO from OMIM; ISO from ClinVar PMID:10067911; 5 more | severity, ISO PMID:10735635 | treatment, IMP PMID:17694057

Further genes annotated to more specific terms (5):
- Fgfr3 (fibroblast growth factor receptor 3)
- Megf8 (multiple EGF-like-domains 8)
- Bag2 (BCL2-associated athanogene 2)
- Gli3 (GLI-Kruppel family member GLI3)
- Rab23 (RAB23, member RAS oncogene family)

Identifier: DOID:12960
Synonyms: Acrocephalosyndactyly (Apert); Acrocephalosyndactyly, Type 1; Acrocephaly, Skull Asymmetry, and Mild Syndactyly; ACS1; Apert Crouzon Disease; Apert Syndrome
Parent terms: is a syndactyly; is a synostosis; is a craniosynostosis
Child terms with annotated genes: Carpenter syndrome (3); Pfeiffer syndrome (2); Greig cephalopolysyndactyly syndrome (1); Saethre-Chotzen syndrome (3); Robinow Sorauf Syndrome (1)
